# WRKY50 binding targets (part 1 of 2)

Organism: Arabidopsis thaliana
Source: Plant Cistrome DAP-seq (O'Malley et al. 2016)
Assay: DAP-seq on native, methylated leaf genomic DNA
Peaks: 13630
Target rule: peak summit from 1,000 bp upstream to 200 bp downstream of the gene start

Genes with a peak near their start (5216):
2A6, A/N-InvC, A/N-InvD, A7, AAC2, AAC3, AAO3, AAT1, AATP1, ABA2, ABC1, ABCA7, ABCA9, ABCB11, ABCB12, ABCB17, ABCB24, ABCB27, ABCB4, ABCB9, ABCC10, ABCC12, ABCC4, ABCD1, ABCE3,
ABCG1, ABCG11, ABCG21, ABCG24, ABCG28, ABCG32, ABCG4, ABCG40, ABCI12, ABCI9, ABIL4, ABO3, ABO6, ABR1, ABS2, ACA1, ACA10, ACA3, ACA5, ACA7, ACBP2, ACBP5, ACD11, ACD2, ACD6,
ACHT4, ACI1, ACL, ACLA-1, ACO2, ACR10, ACS5, ACS7, ACT11, ACT12, ACX1, ACX5, ADC1, ADF10, ADF11, ADF2, ADF3, ADH1, ADR1, ADR1-L1, ADT1, AER, AFB2, AFB4, AFO,
AGC1.7, AGC2-1, AGD13, AGD4, AGD7, AGK2, AGL13, AGL15, AGL48, AGL57, AGL66, AGL71, AGL72, AGL79, AGL8, AGL87, AGL89, AGL91, AGO10, AGO4, AGP15, AGP16, AGP2, AGP26, AGP27,
AGP30, AGP5, AGP6, AGP9, AGT3, AHL1, AHP5, AIG2L, AIR12, AIR9, AK-HSDH I, AKINBETA1, AKN2, AKRP, AL3, AL4, ALAAT2, ALB1, ALDH22A1, ALDH3I1, ALDH5F1, ALF5, ALMT9, ALPHA DOX2, alpha-ADR,
AMT1;1, AMY1, AMY2, AMY3, ANK, ANL2, ANNAT4, ANX1, ANX2, AO1, AP2, AP4.3A, APC3, APC8, APE1, APG12B, APG8A, APG8H, APK, APK2B, APL1, APM1, APRL5, APRL7, APRR2,
APRR6, APS3, APT3, APY1, AR401, ARA6, ARF2, ARF8, ARFA1E, ARI15, ARO4, ARP8, ARR4, ARR6, AS1, ASA1, ASB1, ASG5, ASG7, ASN3, ASP2, AT-HSFB2B, AT1G01100, AT1G01115, AT1G01350,
AT1G01500, AT1G01540, AT1G01660, AT1G01670, AT1G01930, AT1G02040, AT1G02260, AT1G02360, AT1G02405, AT1G02410, AT1G02590, AT1G02610, AT1G02620, AT1G02740, AT1G02750, AT1G02990, AT1G03180, AT1G03210, AT1G03260, AT1G03270, AT1G03290, AT1G03370, AT1G03590, AT1G03610, AT1G03640,
AT1G03740, AT1G03820, AT1G03910, AT1G03960, AT1G03982, AT1G03990, AT1G04090, AT1G04150, AT1G04171, AT1G04200, AT1G04330, AT1G04360, AT1G04500, AT1G04501, AT1G04555, AT1G04625, AT1G04645, AT1G04780, AT1G04790, AT1G05020, AT1G05085, AT1G05220, AT1G05240, AT1G05450, AT1G05575,
AT1G05675, AT1G05700, AT1G05860, AT1G05910, AT1G05930, AT1G05950, AT1G06002, AT1G06020, AT1G06030, AT1G06120, AT1G06135, AT1G06137, AT1G06149, AT1G06260, AT1G06320, AT1G06330, AT1G06560, AT1G06650, AT1G06700, AT1G06790, AT1G06810, AT1G06840, AT1G07025, AT1G07030, AT1G07160,
AT1G07170, AT1G07175, AT1G07200, AT1G07220, AT1G07310, AT1G07440, AT1G07550, AT1G07560, AT1G07690, AT1G07728, AT1G08210, AT1G08340, AT1G08350, AT1G08360, AT1G08670, AT1G08845, AT1G08950, AT1G09026, AT1G09170, AT1G09195, AT1G09330, AT1G09370, AT1G09390, AT1G09410, AT1G09421,
AT1G09550, AT1G09625, AT1G09645, AT1G09740, AT1G10040, AT1G10050, AT1G10140, AT1G10180, AT1G10220, AT1G10280, AT1G10340, AT1G10350, AT1G10385, AT1G10410, AT1G10417, AT1G10585, AT1G10590, AT1G10682, AT1G10745, AT1G10850, AT1G10900, AT1G10990, AT1G11010, AT1G11020, AT1G11040,
AT1G11050, AT1G11070, AT1G11100, AT1G11110, AT1G11185, AT1G11240, AT1G11300, AT1G11320, AT1G11330, AT1G11370, AT1G11490, AT1G11500, AT1G11510, AT1G11520, AT1G11540, AT1G11572, AT1G11655, AT1G11770, AT1G11785, AT1G11900, AT1G11905, AT1G11925, AT1G11950, AT1G11990, AT1G12010,
AT1G12020, AT1G12030, AT1G12070, AT1G12190, AT1G12211, AT1G12250, AT1G12380, AT1G12411, AT1G12470, AT1G12760, AT1G12890, AT1G12938, AT1G12990, AT1G13000, AT1G13010, AT1G13050, AT1G13190, AT1G13310, AT1G13380, AT1G13480, AT1G13485, AT1G13510, AT1G13520, AT1G13540, AT1G13550,
AT1G13609, AT1G13680, AT1G13750, AT1G14010, AT1G14020, AT1G14130, AT1G14170, AT1G14180, AT1G14185, AT1G14200, AT1G14205, AT1G14260, AT1G14390, AT1G14450, AT1G14455, AT1G14590, AT1G14600, AT1G14630, AT1G14650, AT1G14710, AT1G14755, AT1G14820, AT1G14970, AT1G15030, AT1G15045,
AT1G15130, AT1G15350, AT1G15400, AT1G15410, AT1G15415, AT1G15450, AT1G15490, AT1G15530, AT1G15540, AT1G15610, AT1G15630, AT1G15650, AT1G15670, AT1G15710, AT1G15757, AT1G15760, AT1G15840, AT1G15885, AT1G15890, AT1G16080, AT1G16100, AT1G16225, AT1G16230, AT1G16310, AT1G16430,
AT1G16635, AT1G16640, AT1G16670, AT1G16930, AT1G17010, AT1G17147, AT1G17150, AT1G17285, AT1G17340, AT1G17400, AT1G17450, AT1G17500, AT1G17600, AT1G17610, AT1G17640, AT1G17744, AT1G17830, AT1G17850, AT1G17860, AT1G18160, AT1G18280, AT1G18290, AT1G18382, AT1G18660, AT1G18740,
AT1G18820, AT1G18850, AT1G18900, AT1G18980, AT1G19020, AT1G19025, AT1G19210, AT1G19240, AT1G19380, AT1G19390, AT1G19410, AT1G19470, AT1G19485, AT1G19710, AT1G19840, AT1G19860, AT1G19880, AT1G20310, AT1G20370, AT1G20515, AT1G20640, AT1G20720, AT1G20730, AT1G20770, AT1G20790,
AT1G20920, AT1G21160, AT1G21280, AT1G21281, AT1G21320, AT1G21380, AT1G21400, AT1G21520, AT1G21670, AT1G21680, AT1G21722, AT1G21770, AT1G21990, AT1G22030, AT1G22040, AT1G22200, AT1G22270, AT1G22330, AT1G22403, AT1G22550, AT1G22651, AT1G22810, AT1G23000, AT1G23100, AT1G23120,
AT1G23201, AT1G23270, AT1G23330, AT1G23390, AT1G23510, AT1G23600, AT1G23710, AT1G23720, AT1G23830, AT1G23840, AT1G24140, AT1G24159, AT1G24210, AT1G24320, AT1G24330, AT1G24420, AT1G24440, AT1G24650, AT1G25390, AT1G25422, AT1G25460, AT1G25472, AT1G25500, AT1G25550, AT1G25570,
AT1G25988, AT1G26100, AT1G26130, AT1G26200, AT1G26270, AT1G26320, AT1G26370, AT1G26380, AT1G26390, AT1G26410, AT1G26420, AT1G26430, AT1G26470, AT1G26610, AT1G26690, AT1G26771, AT1G26773, AT1G26930, AT1G26976, AT1G27020, AT1G27170, AT1G27180, AT1G27190, AT1G27330, AT1G27350,
AT1G27695, AT1G27890, AT1G27921, AT1G28060, AT1G28250, AT1G28350, AT1G28390, AT1G28400, AT1G28510, AT1G28680, AT1G28685, AT1G28710, AT1G28740, AT1G28750, AT1G28780, AT1G28790, AT1G28800, AT1G28810, AT1G28830, AT1G28840, AT1G28850, AT1G28860, AT1G28870, AT1G28880, AT1G28890,
AT1G28930, AT1G28940, AT1G28950, AT1G28970, AT1G28980, AT1G28990, AT1G29010, AT1G29025, AT1G29290, AT1G29357, AT1G29430, AT1G29580, AT1G29630, AT1G29670, AT1G29720, AT1G30020, AT1G30050, AT1G30060, AT1G30080, AT1G30350, AT1G30540, AT1G30550, AT1G30600, AT1G30630, AT1G30660,
AT1G30690, AT1G30700, AT1G30720, AT1G30730, AT1G30755, AT1G30757, AT1G30780, AT1G30880, AT1G30910, AT1G30930, AT1G30972, AT1G30990, AT1G31090, AT1G31130, AT1G31175, AT1G31220, AT1G31250, AT1G31390, AT1G31520, AT1G31540, AT1G31620, AT1G31690, AT1G31790, AT1G32220, AT1G32720,
AT1G32920, AT1G32928, AT1G32950, AT1G33030, AT1G33250, AT1G33340, AT1G33420, AT1G33430, AT1G33470, AT1G33475, AT1G33600, AT1G33750, AT1G33840, AT1G33870, AT1G33880, AT1G33900, AT1G33930, AT1G34042, AT1G34046, AT1G34050, AT1G34095, AT1G34320, AT1G34392, AT1G34420, AT1G34470,
AT1G34750, AT1G35340, AT1G35430, AT1G35435, AT1G35500, AT1G35516, AT1G35537, AT1G36060, AT1G36622, AT1G36640, AT1G36970, AT1G42980, AT1G43000, AT1G43010, AT1G43680, AT1G43770, AT1G44050, AT1G44130, AT1G44160, AT1G44542, AT1G44674, AT1G45015, AT1G45170, AT1G45180, AT1G45231,
AT1G45238, AT1G45240, AT1G45242, AT1G45244, AT1G45246, AT1G46984, AT1G47280, AT1G47400, AT1G47495, AT1G47497, AT1G47730, AT1G47810, AT1G47830, AT1G47885, AT1G48070, AT1G48080, AT1G48100, AT1G48220, AT1G48430, AT1G48440, AT1G48490, AT1G48640, AT1G48780, AT1G48860, AT1G48970,
AT1G49000, AT1G49015, AT1G49020, AT1G49030, AT1G49032, AT1G49330, AT1G49390, AT1G49420, AT1G49450, AT1G49700, AT1G49790, AT1G49800, AT1G50060, AT1G50570, AT1G50580, AT1G50680, AT1G50690, AT1G50691, AT1G50790, AT1G50820, AT1G51250, AT1G51340, AT1G51355, AT1G51400, AT1G51520,
AT1G51610, AT1G51620, AT1G51645, AT1G51790, AT1G51805, AT1G51820, AT1G51823, AT1G51850, AT1G51860, AT1G51890, AT1G51910, AT1G51920, AT1G52060, AT1G52120, AT1G52130, AT1G52191, AT1G52200, AT1G52310, AT1G52315, AT1G52450, AT1G52470, AT1G52550, AT1G52560, AT1G52565, AT1G52680,
AT1G52710, AT1G52720, AT1G52730, AT1G52780, AT1G52900, AT1G53010, AT1G53110, AT1G53120, AT1G53163, AT1G53325, AT1G53330, AT1G53350, AT1G53610, AT1G53620, AT1G53625, AT1G53633, AT1G53635, AT1G53660, AT1G53930, AT1G53935, AT1G54200, AT1G54355, AT1G54410, AT1G54420, AT1G54440,
AT1G54450, AT1G54460, AT1G54700, AT1G54740, AT1G54880, AT1G55260, AT1G55450, AT1G55460, AT1G55475, AT1G55535, AT1G55550, AT1G55590, AT1G55690, AT1G55700, AT1G55750, AT1G55830, AT1G55840, AT1G55950, AT1G55980, AT1G56140, AT1G56150, AT1G56270, AT1G56400, AT1G56460, AT1G56540,
AT1G56553, AT1G57700, AT1G57720, AT1G57906, AT1G58050, AT1G58055, AT1G58225, AT1G58280, AT1G59570, AT1G59835, AT1G59865, AT1G59910, AT1G59920, AT1G60010, AT1G60380, AT1G60420, AT1G60460, AT1G60505, AT1G60560, AT1G60570, AT1G60783, AT1G60970, AT1G60995, AT1G61105, AT1G61200,
AT1G61270, AT1G61370, AT1G61400, AT1G61420, AT1G61430, AT1G61440, AT1G61450, AT1G61460, AT1G61470, AT1G61475, AT1G61480, AT1G61490, AT1G61550, AT1G61610, AT1G61620, AT1G61690, AT1G61710, AT1G61910, AT1G62085, AT1G62110, AT1G62130, AT1G62310, AT1G62914, AT1G63230, AT1G63522,
AT1G63530, AT1G63730, AT1G63740, AT1G63750, AT1G63820, AT1G63830, AT1G63860, AT1G64010, AT1G64107, AT1G64300, AT1G64330, AT1G64380, AT1G64385, AT1G64450, AT1G64583, AT1G64618, AT1G64628, AT1G64710, AT1G64870, AT1G65130, AT1G65140, AT1G65280, AT1G65481, AT1G65483, AT1G65486,
AT1G65500, AT1G65541, AT1G65550, AT1G65690, AT1G65720, AT1G65810, AT1G65845, AT1G65850, AT1G65870, AT1G66080, AT1G66090, AT1G66173, AT1G66190, AT1G66440, AT1G66480, AT1G66530, AT1G66553, AT1G66620, AT1G66780, AT1G66790, AT1G66800, AT1G66830, AT1G66852, AT1G66855, AT1G66910,
AT1G66920, AT1G67060, AT1G67180, AT1G67270, AT1G67310, AT1G67330, AT1G67540, AT1G67635, AT1G67670, AT1G67680, AT1G67690, AT1G67820, AT1G67850, AT1G67910, AT1G67920, AT1G67930, AT1G68110, AT1G68140, AT1G68160, AT1G68220, AT1G68330, AT1G68350, AT1G68390, AT1G68470, AT1G68585,
AT1G68630, AT1G68680, AT1G68710, AT1G68730, AT1G68820, AT1G68872, AT1G68905, AT1G68907, AT1G68920, AT1G68935, AT1G68940, AT1G68945, AT1G69030, AT1G69050, AT1G69150, AT1G69170, AT1G69330, AT1G69350, AT1G69510, AT1G69570, AT1G69572, AT1G69610, AT1G69660, AT1G69790, AT1G69818,
AT1G69890, AT1G69900, AT1G69910, AT1G70100, AT1G70160, AT1G70185, AT1G70200, AT1G70209, AT1G70250, AT1G70420, AT1G70581, AT1G70590, AT1G70630, AT1G70650, AT1G70740, AT1G70810, AT1G70820, AT1G70900, AT1G70944, AT1G71015, AT1G71020, AT1G71080, AT1G71280, AT1G71520, AT1G71691,
AT1G71865, AT1G71950, AT1G72060, AT1G72080, AT1G72090, AT1G72110, AT1G72120, AT1G72125, AT1G72141, AT1G72210, AT1G72290, AT1G72500, AT1G72645, AT1G72860, AT1G72870, AT1G72880, AT1G73020, AT1G73050, AT1G73180, AT1G73430, AT1G73450, AT1G73490, AT1G73530, AT1G73655, AT1G73740,
AT1G73970, AT1G73980, AT1G74010, AT1G74070, AT1G74140, AT1G74150, AT1G74250, AT1G74320, AT1G74360, AT1G74440, AT1G74680, AT1G74750, AT1G74770, AT1G74780, AT1G74790, AT1G74820, AT1G74830, AT1G74870, AT1G74940, AT1G75510, AT1G75620, AT1G75710, AT1G75860, AT1G75870, AT1G75900,
AT1G76070, AT1G76120, AT1G76140, AT1G76330, AT1G76370, AT1G76380, AT1G76400, AT1G76405, AT1G76440, AT1G76450, AT1G76470, AT1G76580, AT1G76600, AT1G76640, AT1G76770, AT1G76780, AT1G76840, AT1G76870, AT1G77145, AT1G77160, AT1G77290, AT1G77525, AT1G77746, AT1G77930, AT1G77932,
AT1G77960, AT1G78070, AT1G78190, AT1G78250, AT1G78410, AT1G78460, AT1G78480, AT1G78560, AT1G78640, AT1G78780, AT1G78830, AT1G79130, AT1G79190, AT1G79260, AT1G79420, AT1G79570, AT1G79620, AT1G80000, AT1G80200, AT1G80450, AT1G80910, AT1G80930, AT1G80940, AT1G80950, AT1G80960,
AT2G01023, AT2G01410, AT2G01480, AT2G01560, AT2G01600, AT2G01680, AT2G01740, AT2G01790, AT2G01990, AT2G02060, AT2G02061, AT2G02400, AT2G02410, AT2G02440, AT2G02515, AT2G02550, AT2G02870, AT2G02890, AT2G02900, AT2G02960, AT2G03010, AT2G03020, AT2G03130, AT2G03240, AT2G03350,
AT2G03810, AT2G03821, AT2G03850, AT2G03913, AT2G03931, AT2G03955, AT2G04046, AT2G04050, AT2G04070, AT2G04115, AT2G04440, AT2G04500, AT2G04650, AT2G04690, AT2G04860, AT2G04925, AT2G05140, AT2G05160, AT2G05330, AT2G05752, AT2G05755, AT2G05970, AT2G06025, AT2G06090, AT2G07180,
AT2G07190, AT2G08986, AT2G10014, AT2G10931, AT2G11462, AT2G11620, AT2G11891, AT2G12461, AT2G13126, AT2G13290, AT2G13295, AT2G13665, AT2G14080, AT2G14160, AT2G14290, AT2G14635, AT2G14660, AT2G14870, AT2G14878, AT2G14900, AT2G15327, AT2G15345, AT2G15640, AT2G15780, AT2G15830,
AT2G15950, AT2G15960, AT2G16030, AT2G16040, AT2G16220, AT2G16530, AT2G16592, AT2G16594, AT2G16595, AT2G16730, AT2G16860, AT2G16870, AT2G16900, AT2G16990, AT2G17036, AT2G17060, AT2G17110, AT2G17525, AT2G17695, AT2G17705, AT2G17740, AT2G17760, AT2G17972, AT2G18110, AT2G18162,
AT2G18190, AT2G18320, AT2G18420, AT2G18630, AT2G18690, AT2G18770, AT2G18910, AT2G18940, AT2G19090, AT2G19120, AT2G19130, AT2G19180, AT2G19460, AT2G19790, AT2G19920, AT2G19970, AT2G20350, AT2G20463, AT2G20562, AT2G20780, AT2G20784, AT2G20805, AT2G20830, AT2G20835, AT2G21230,
AT2G21430, AT2G21480, AT2G21520, AT2G21550, AT2G21840, AT2G22030, AT2G22060, AT2G22230, AT2G22280, AT2G22370, AT2G22460, AT2G22730, AT2G22750, AT2G22820, AT2G22880, AT2G22942, AT2G23120, AT2G23200, AT2G23270, AT2G23300, AT2G23321, AT2G23450, AT2G23520, AT2G23530, AT2G23700,
AT2G23780, AT2G24130, AT2G24140, AT2G24230, AT2G24300, AT2G24370, AT2G24380, AT2G24390, AT2G24550, AT2G24600, AT2G24617, AT2G24620, AT2G24645, AT2G24693, AT2G24700, AT2G24735, AT2G25120, AT2G25200, AT2G25250, AT2G25300, AT2G25305, AT2G25410, AT2G25430, AT2G25482, AT2G25520,
AT2G25735, AT2G25737, AT2G25780, AT2G25870, AT2G25950, AT2G25980, AT2G25990, AT2G26190, AT2G26240, AT2G26380, AT2G26470, AT2G26690, AT2G26730, AT2G26860, AT2G26865, AT2G26970, AT2G27080, AT2G27090, AT2G27180, AT2G27270, AT2G27280, AT2G27310, AT2G27320, AT2G27389, AT2G27402,
AT2G27580, AT2G27590, AT2G27660, AT2G27720, AT2G27800, AT2G28010, AT2G28080, AT2G28120, AT2G28140, AT2G28150, AT2G28270, AT2G28310, AT2G28450, AT2G28460, AT2G28570, AT2G28590, AT2G28625, AT2G28770, AT2G28940, AT2G28970, AT2G28990, AT2G29000, AT2G29065, AT2G29070, AT2G29150,
AT2G29220, AT2G29250, AT2G29290, AT2G29310, AT2G29320, AT2G29340, AT2G29430, AT2G29520, AT2G29600, AT2G29620, AT2G29790, AT2G29910, AT2G29920, AT2G29995, AT2G30020, AT2G30060, AT2G30090, AT2G30650, AT2G30766, AT2G30840, AT2G30890, AT2G30942, AT2G30985, AT2G31110, AT2G31210,
AT2G31335, AT2G31345, AT2G31410, AT2G31670, AT2G31710, AT2G31730, AT2G31800, AT2G31810, AT2G31945, AT2G31990, AT2G32030, AT2G32050, AT2G32090, AT2G32110, AT2G32140, AT2G32170, AT2G32220, AT2G32280, AT2G32295, AT2G32340, AT2G32450, AT2G32580, AT2G32600, AT2G32750, AT2G33140,
AT2G33170, AT2G33350, AT2G33390, AT2G33490, AT2G33585, AT2G33630, AT2G33690, AT2G33780, AT2G33793, AT2G33845, AT2G33847, AT2G33850, AT2G33890, AT2G33900, AT2G33910, AT2G33930, AT2G33940, AT2G33950, AT2G33960, AT2G33970, AT2G34186, AT2G34190, AT2G34224, AT2G34230, AT2G34240,
AT2G34330, AT2G34400, AT2G34670, AT2G34840, AT2G34930, AT2G34990, AT2G35030, AT2G35215, AT2G35382, AT2G35390, AT2G35410, AT2G35460, AT2G35658, AT2G35680, AT2G35850, AT2G35880, AT2G35910, AT2G36180, AT2G36255, AT2G36260, AT2G36340, AT2G36410, AT2G36440, AT2G36470, AT2G36550,
AT2G36690, AT2G36695, AT2G36895, AT2G37110, AT2G37140, AT2G37220, AT2G37440, AT2G37600, AT2G37820, AT2G37880, AT2G37900, AT2G38240, AT2G38250, AT2G38255, AT2G38480, AT2G38550, AT2G38646, AT2G38823, AT2G38870, AT2G38890, AT2G39040, AT2G39210, AT2G39360, AT2G39390, AT2G39400,
AT2G39410, AT2G39415, AT2G39420, AT2G39518, AT2G39590, AT2G39600, AT2G39690, AT2G39851, AT2G39950, AT2G39960, AT2G39980, AT2G40004, AT2G40008, AT2G40085, AT2G40110, AT2G40113, AT2G40205, AT2G40260, AT2G40270, AT2G40310, AT2G40400, AT2G40440, AT2G40520, AT2G40710, AT2G40920,
AT2G40990, AT2G40995, AT2G41020, AT2G41178, AT2G41233, AT2G41250, AT2G41550, AT2G41640, AT2G41710, AT2G41730, AT2G41750, AT2G41790, AT2G41835, AT2G41945, AT2G41950, AT2G41970, AT2G42020, AT2G42060, AT2G42100, AT2G42110, AT2G42310, AT2G42340, AT2G42350, AT2G42360, AT2G42460,
AT2G42490, AT2G42520, AT2G42550, AT2G42660, AT2G42710, AT2G42730, AT2G42835, AT2G42860, AT2G42940, AT2G42950, AT2G42980, AT2G43140, AT2G43150, AT2G43270, AT2G43371, AT2G43590, AT2G43610, AT2G43620, AT2G43630, AT2G43690, AT2G43720, AT2G43740, AT2G43870, AT2G43871, AT2G43890,
AT2G44040, AT2G44090, AT2G44210, AT2G44220, AT2G44260, AT2G44280, AT2G44370, AT2G44390, AT2G44400, AT2G44420, AT2G44430, AT2G44578, AT2G44600, AT2G44760, AT2G44770, AT2G44820, AT2G44920, AT2G44930, AT2G45040, AT2G45120, AT2G45320, AT2G45406, AT2G45850, AT2G45910, AT2G45920,
AT2G46150, AT2G46375, AT2G46380, AT2G46493, AT2G46494, AT2G46535, AT2G46850, AT2G46915, AT2G47010, AT2G47200, AT2G47210, AT2G47540, AT2G47550, AT2G47630, AT2G47660, AT2G47790, AT2G47820, AT2G47890, AT2G48000, AT2G48080, AT3G01060, AT3G01230, AT3G01270, AT3G01323, AT3G01325,
AT3G01326, AT3G01327, AT3G01329, AT3G01331, AT3G01400, AT3G01513, AT3G01620, AT3G01630, AT3G01730, AT3G01870, AT3G01880, AT3G01920, AT3G01961, AT3G02242, AT3G02315, AT3G02320, AT3G02430, AT3G02530, AT3G02670, AT3G02700, AT3G02710, AT3G02790, AT3G02840, AT3G02880, AT3G02890,
AT3G03060, AT3G03272, AT3G03280, AT3G03570, AT3G03590, AT3G03670, AT3G03680, AT3G03700, AT3G03726, AT3G03826, AT3G03828, AT3G03845, AT3G03920, AT3G04220, AT3G04250, AT3G04300, AT3G04310, AT3G04320, AT3G04360, AT3G04470, AT3G04550, AT3G04590, AT3G04600, AT3G04700, AT3G04760,
AT3G04854, AT3G04900, AT3G04903, AT3G05100, AT3G05150, AT3G05152, AT3G05230, AT3G05270, AT3G05350, AT3G05390, AT3G05400, AT3G05460, AT3G05570, AT3G05640, AT3G05725, AT3G05727, AT3G05730, AT3G05900, AT3G05935, AT3G06019, AT3G06070, AT3G06125, AT3G06130, AT3G06142, AT3G06145,
AT3G06170, AT3G06210, AT3G06220, AT3G06450, AT3G06455, AT3G06480, AT3G06530, AT3G06620, AT3G06640, AT3G06750, AT3G06780, AT3G06880, AT3G06890, AT3G07030, AT3G07055, AT3G07210, AT3G07250, AT3G07260, AT3G07340, AT3G07500, AT3G07510, AT3G07540, AT3G07690, AT3G07700, AT3G07760,
AT3G07870, AT3G07910, AT3G07930, AT3G08600, AT3G08762, AT3G08870, AT3G08880, AT3G08910, AT3G08920, AT3G08990, AT3G09000, AT3G09010, AT3G09030, AT3G09060, AT3G09280, AT3G09310, AT3G09330, AT3G09410, AT3G09430, AT3G09595, AT3G09960, AT3G10020, AT3G10195, AT3G10200, AT3G10250,
AT3G10330, AT3G10430, AT3G10880, AT3G10910, AT3G10912, AT3G10915, AT3G10986, AT3G11230, AT3G11320, AT3G11402, AT3G11405, AT3G11720, AT3G11745, AT3G11825, AT3G12030, AT3G12040, AT3G12100, AT3G12150, AT3G12345, AT3G12350, AT3G12410, AT3G12460, AT3G12620, AT3G12710, AT3G12835,
AT3G12910, AT3G12915, AT3G13030, AT3G13061, AT3G13062, AT3G13120, AT3G13130, AT3G13240, AT3G13335, AT3G13433, AT3G13437, AT3G13440, AT3G13500, AT3G13560, AT3G13594, AT3G13600, AT3G13662, AT3G13670, AT3G13672, AT3G13700, AT3G13800, AT3G13820, AT3G13845, AT3G13880, AT3G13910,
AT3G13930, AT3G13990, AT3G14060, AT3G14075, AT3G14140, AT3G14240, AT3G14390, AT3G14470, AT3G14475, AT3G14480, AT3G14595, AT3G14710, AT3G14740, AT3G14880, AT3G15115, AT3G15220, AT3G15240, AT3G15350, AT3G15357, AT3G15420, AT3G15430, AT3G15518, AT3G15604, AT3G15630, AT3G15710,
AT3G15760, AT3G16117, AT3G16120, AT3G16175, AT3G16180, AT3G16280, AT3G16552, AT3G16555, AT3G16565, AT3G16800, AT3G16880, AT3G16930, AT3G16940, AT3G17080, AT3G17120, AT3G17140, AT3G17150, AT3G17225, AT3G17230, AT3G17350, AT3G17410, AT3G17500, AT3G17710, AT3G17770, AT3G17780,
AT3G17850, AT3G17920, AT3G18170, AT3G18250, AT3G18280, AT3G18295, AT3G18300, AT3G18410, AT3G18460, AT3G18580, AT3G18640, AT3G18790, AT3G18930, AT3G18940, AT3G18950, AT3G19010, AT3G19120, AT3G19360, AT3G19370, AT3G19500, AT3G19550, AT3G19610, AT3G19615, AT3G19630, AT3G19660,
AT3G19663, AT3G19690, AT3G19790, AT3G19800, AT3G19900, AT3G19910, AT3G19940, AT3G20160, AT3G20260, AT3G20270, AT3G20380, AT3G20430, AT3G20460, AT3G20640, AT3G20730, AT3G20820, AT3G20920, AT3G20930, AT3G21080, AT3G21338, AT3G21340, AT3G21351, AT3G21480, AT3G21570, AT3G21620,
AT3G21650, AT3G21940, AT3G21970, AT3G21980, AT3G22020, AT3G22030, AT3G22053, AT3G22060, AT3G22100, AT3G22260, AT3G22275, AT3G22350, AT3G22510, AT3G22520, AT3G22600, AT3G22620, AT3G22800, AT3G22845, AT3G22870, AT3G23200, AT3G23530, AT3G23633, AT3G23690, AT3G23940, AT3G24065,
AT3G24190, AT3G24216, AT3G24230, AT3G24506, AT3G24508, AT3G24510, AT3G24518, AT3G24600, AT3G24610, AT3G24640, AT3G24840, AT3G25200, AT3G25400, AT3G25550, AT3G25600, AT3G26010, AT3G26020, AT3G26080, AT3G26115, AT3G26370, AT3G26440, AT3G26610, AT3G26910, AT3G26930, AT3G26934,
AT3G27110, AT3G27150, AT3G27210, AT3G27240, AT3G27330, AT3G27340, AT3G27400, AT3G27416, AT3G27420, AT3G27770, AT3G27845, AT3G27930, AT3G27990, AT3G28193, AT3G28480, AT3G28490, AT3G28510, AT3G28700, AT3G28810, AT3G28850, AT3G28925, AT3G28940, AT3G28980, AT3G29000, AT3G29010,
AT3G29630, AT3G29635, AT3G29680, AT3G29760, AT3G29785, AT3G29830, AT3G29970, AT3G30390, AT3G30840, AT3G33187, AT3G36659, AT3G41761, AT3G42550, AT3G42940, AT3G43240, AT3G43250, AT3G43402, AT3G43420, AT3G43890, AT3G43930, AT3G43960, AT3G44180, AT3G44230, AT3G44280, AT3G44400,
AT3G44510, AT3G44630, AT3G44785, AT3G44805, AT3G44810, AT3G44950, AT3G45040, AT3G45050, AT3G45093, AT3G45200, AT3G45220, AT3G45248, AT3G45330, AT3G45390, AT3G45410, AT3G45420, AT3G45440, AT3G45660, AT3G45670, AT3G45690, AT3G45710, AT3G45750, AT3G45770, AT3G45790, AT3G45851,
AT3G45965, AT3G46140, AT3G46170, AT3G46190, AT3G46270, AT3G46280, AT3G46310, AT3G46360, AT3G46400, AT3G46480, AT3G46540, AT3G46600, AT3G46616, AT3G46680, AT3G46690, AT3G46720, AT3G46750, AT3G46770, AT3G46840, AT3G46850, AT3G46875, AT3G46880, AT3G46920, AT3G46930, AT3G46950,
AT3G46990, AT3G47000, AT3G47090, AT3G47100, AT3G47110, AT3G47150, AT3G47200, AT3G47380, AT3G47543, AT3G47550, AT3G47610, AT3G47670, AT3G47800, AT3G47830, AT3G47910, AT3G48060, AT3G48080, AT3G48140, AT3G48180, AT3G48205, AT3G48220, AT3G48237, AT3G48240, AT3G48440, AT3G48450,
AT3G48570, AT3G48640, AT3G48860, AT3G48900, AT3G49070, AT3G49130, AT3G49142, AT3G49150, AT3G49160, AT3G49200, AT3G49350, AT3G49370, AT3G49540, AT3G49610, AT3G49710, AT3G49744, AT3G49810, AT3G49830, AT3G49970, AT3G50010, AT3G50120, AT3G50160, AT3G50180, AT3G50190, AT3G50210,
AT3G50270, AT3G50390, AT3G50695, AT3G50751, AT3G50790, AT3G50845, AT3G50860, AT3G50880, AT3G50900, AT3G51120, AT3G51130, AT3G51180, AT3G51210, AT3G51220, AT3G51290, AT3G51330, AT3G51340, AT3G51360, AT3G51370, AT3G51440, AT3G51450, AT3G51500, AT3G51530, AT3G51540, AT3G51720,
AT3G52060, AT3G52070, AT3G52120, AT3G52130, AT3G52170, AT3G52260, AT3G52330, AT3G52360, AT3G52470, AT3G52520, AT3G52530, AT3G52535, AT3G52580, AT3G52610, AT3G52730, AT3G52800, AT3G52830, AT3G53070, AT3G53075, AT3G53080, AT3G53170, AT3G53235, AT3G53270, AT3G53380, AT3G53390,
AT3G53600, AT3G53770, AT3G54040, AT3G54120, AT3G54190, AT3G54200, AT3G54210, AT3G54460, AT3G54500, AT3G54520, AT3G54530, AT3G54680, AT3G54740, AT3G54780, AT3G54790, AT3G54800, AT3G54925, AT3G55050, AT3G55160, AT3G55170, AT3G55180, AT3G55252, AT3G55410, AT3G55550, AT3G55672,
AT3G55677, AT3G55700, AT3G55710, AT3G55735, AT3G55780, AT3G55790, AT3G55840, AT3G55860, AT3G55870, AT3G56050, AT3G56060, AT3G56080, AT3G56140, AT3G56290, AT3G56300, AT3G56320, AT3G56330, AT3G56410, AT3G56540, AT3G56610, AT3G56720, AT3G56750, AT3G56760, AT3G56890, AT3G57070,
AT3G57100, AT3G57110, AT3G57160, AT3G57280, AT3G57310, AT3G57400, AT3G57470, AT3G57480, AT3G57540, AT3G57630, AT3G57640, AT3G57700, AT3G57730, AT3G57740, AT3G57800, AT3G57950, AT3G57960, AT3G58020, AT3G58060, AT3G58140, AT3G58193, AT3G58196, AT3G58310, AT3G58380, AT3G58440,
AT3G58450, AT3G58470, AT3G58480, AT3G58520, AT3G58560, AT3G58600, AT3G58610, AT3G58670, AT3G58676, AT3G58720, AT3G58770, AT3G58830, AT3G58960, AT3G59020, AT3G59068, AT3G59110, AT3G59300, AT3G59320, AT3G59330, AT3G59340, AT3G59350, AT3G59450, AT3G59460, AT3G59570, AT3G59660,
AT3G59670, AT3G59695, AT3G59730, AT3G59740, AT3G59780, AT3G59800, AT3G59840, AT3G59880, AT3G59890, AT3G60040, AT3G60110, AT3G60210, AT3G60370, AT3G60420, AT3G60450, AT3G60520, AT3G60540, AT3G60580, AT3G60700, AT3G60790, AT3G61035, AT3G61118, AT3G61200, AT3G61280, AT3G61545,
AT3G61550, AT3G61560, AT3G61610, AT3G61660, AT3G61763, AT3G61770, AT3G61800, AT3G61810, AT3G61820, AT3G61825, AT3G61840, AT3G61960, AT3G62010, AT3G62080, AT3G62190, AT3G62200, AT3G62280, AT3G62330, AT3G62380, AT3G62810, AT3G62988, AT3G63050, AT3G63052, AT3G63360, AT3G63380,
AT4G00005, AT4G00160, AT4G00165, AT4G00200, AT4G00700, AT4G00810, AT4G00893, AT4G00905, AT4G01040, AT4G01180, AT4G01516, AT4G01700, AT4G01735, AT4G01740, AT4G01780, AT4G01870, AT4G01890, AT4G01925, AT4G01960, AT4G02200, AT4G02250, AT4G02325, AT4G02405, AT4G02410, AT4G02420,
AT4G02465, AT4G02540, AT4G02630, AT4G02650, AT4G02750, AT4G02820, AT4G02900, AT4G03020, AT4G03090, AT4G03113, AT4G03130, AT4G03135, AT4G03140, AT4G03165, AT4G03170, AT4G03230, AT4G03260, AT4G03420, AT4G03440, AT4G03443, AT4G03460, AT4G03470, AT4G03505, AT4G03540, AT4G04090,
AT4G04925, AT4G04960, AT4G05140, AT4G05160, AT4G05220, AT4G05230, AT4G05475, AT4G05490, AT4G07820, AT4G07990, AT4G08035, AT4G08210, AT4G08230, AT4G08360, AT4G08380, AT4G08450, AT4G08555, AT4G08580, AT4G08630, AT4G08691, AT4G08850, AT4G08990, AT4G09090, AT4G09110, AT4G09120,
AT4G09130, AT4G09300, AT4G09340, AT4G09420, AT4G09690, AT4G09760, AT4G09770, AT4G09775, AT4G09780, AT4G09784, AT4G09850, AT4G09920, AT4G10170, AT4G10210, AT4G10220, AT4G10320, AT4G10360, AT4G10370, AT4G10480, AT4G10510, AT4G10540, AT4G10720, AT4G10860, AT4G10955, AT4G11000

Family: WRKY
Product: WRKY DNA-binding protein 50
GEO sample: GSM1925724
